GO term: mitochondrial tRNA pseudouridine synthesis
Species: Bos taurus
Database: Gene Ontology annotations
Description: The intramolecular conversion of uridine to pseudouridine in a mitochondrial tRNA molecule.
Identifier: GO:0070902
Parent terms: is a tRNA pseudouridine synthesis; is a mitochondrial tRNA modification
Aspect: biological process
Evidence codes: IEA electronic annotation

Genes annotated directly (2):
- RPUSD4 (RNA pseudouridine synthase D4): involved in, IEA
- TRUB2 (TruB pseudouridine synthase family member 2): involved in, IEA
